Organism: Homo sapiens
Source: miEAA, miRTarBase mature

microRNAs (8):
- hsa-let-7b-5p
- hsa-miR-1-3p
- hsa-miR-192-5p
- hsa-miR-206
- hsa-miR-215-5p
- hsa-miR-218-5p
- hsa-miR-381-3p
- hsa-miR-671-5p

microRNA set: SMARCB1
